Organism: Homo sapiens
Source: Enrichr library PFOCR Pathways 2023
Set type: genes read from a pathway figure of a published paper
Resource: https://pfocr.wikipathways.org/

Genes (13):
- AFP (alpha fetoprotein)
- AMOT (angiomotin)
- APC (APC regulator of Wnt signaling pathway)
- AREG (amphiregulin)
- CCN2 (cellular communication network factor 2)
- ID2 (inhibitor of DNA binding 2)
- LGR5 (leucine rich repeat containing G protein-coupled receptor 5)
- PPL (periplakin)
- SMAD1 (SMAD family member 1)
- SMAD4 (SMAD family member 4)
- SMAD7 (SMAD family member 7)
- TAFAZZIN (tafazzin, phospholipid-lysophospholipid transacylase)
- WNT5A (Wnt family member 5A)

Gene list: PMC7139586 F5
Study: PMC7139586
